Organism: Dictyostelium discoideum
Source: Gene Ontology annotations
Aspect: molecular function
Evidence codes: IBA biological aspect of ancestor; IEA electronic annotation; ISS sequence or structural similarity

Genes annotated directly (5):
- gatA (glutamyl-tRNA amidotransferase A subunit): enables, IEA
- pyr1-3 (aspartate carbamoyltransferase): enables, IEA; ISS
- nadsyn1 (NAD+ synthase): enables, IEA
- DDB_G0288305 (SNO glutamine amidotransferase family protein): contributes to, IBA | enables, IEA
- DDB_G0291984 (SH3 domain-containing protein): enables, IEA

GO term: glutaminase activity
Catalysis of the reaction: L-glutamine + H2O = L-glutamate + NH4+.
Identifier: GO:0004359
Parent terms: is a hydrolase activity, acting on carbon-nitrogen (but not peptide) bonds, in linear amides
